Organism: Homo sapiens
Source: Gene Ontology annotations
Aspect: biological process
Evidence codes: IDA direct assay; IEA electronic annotation; IMP mutant phenotype

Genes annotated directly (3):
- LRRC32 (leucine rich repeat containing 32): involved in, IMP PMID:19651619; IDA PMID:19750484; IEA
- LTBP1 (latent transforming growth factor beta binding protein 1): involved in, IDA PMID:2022183; IEA
- LTBP2 (latent transforming growth factor beta binding protein 2): involved in, IEA

Further genes annotated to more specific terms (91):
A0A2R8YE69, ABCA1, ADCYAP1, AFM, AP1B1, AP1G1, AP1M2, AP1S1, ARFGAP3, ARL4D, BLOC1S6, CAMK2G, CANX, CAVIN1, CGA, CLSTN3, CLTRN, CPLX1, CPLX3, CRLF1, CTAGE1, CTAGE15, CTAGE4, CTAGE6, CTAGE8,
CTAGE9, CYB5R4, EDNRB, ERP29, FAM3B, FGG, FSHB, FSHR, GAL, GNAS, GOLPH3, GPLD1, GSDMD, HNF1A, HNF1B, HPS6, MAFA, MIA2, MIA3, MON1A, MTTP, NAGPA, NECAB3, NEGR1, NEUROD1,
NFKBIZ, OLFM2, PARK7, PCSK5, PDIA4, PDX1, PLEK, PORCN, PPY, PRF1, PRKACA, PTPRN, PTPRN2, RAB11B, RAB11FIP2, RAB11FIP5, RAB27A, RAB3A, RCN3, RIMS2, SCG2, SEL1L, SELENOT, SLC30A8, SLC4A8,
SNAPIN, SNCG, SNX19, STEAP3, STX1A, SVBP, TACR2, TANGO2, TANGO6, TMEM167A, TMEM258, TVP23A, TVP23B, TVP23C, VIP, WLS

GO term: establishment of protein localization to extracellular region
The directed movement of a protein to a specific location within the extracellular region.
Identifier: GO:0035592
Synonyms: establishment of protein localisation in extracellular region; establishment of protein localization in extracellular region
Parent terms: is a establishment of protein localization
Child terms with annotated genes: protein secretion (91); protein transport within extracellular region (1)
